Transcription factor: Phf12 (PHD finger protein 12)
Species: Mus musculus
Database: TFLink, small- and large-scale evidence

Targets (1):
Lgals4
